Organism: Mus musculus
Source: TFLink, small- and large-scale evidence

Targets (1420):
1700064H15Rik, 2310034G01Rik, 2410002F23Rik, 4930558K02Rik, 4933406P04Rik, 4933427D14Rik, 9430015G10Rik, Aamp, Aasdh, Aasdhppt, Abcb4, Abcb8, Abcd1, Abce1, Abcf2, Abhd11, Abhd14a, Abhd14b, Acad9, Acbd3, Acmsd, Aco2, Acot7, Acot8, Acsl6,
Acta2, Acyp1, Adam3, Adamts3, Adcy7, Add1, Add2, Adgre1, Adgrg3, Adipor2, Ado, Adprs, Adss1, Aebp2, Aff1, Aftph, Agrn, Agtpbp1, Airim, Ak6, Akip1, Akirin1, Akt1s1, Akt2, Aldh3b1,
Aldh6a1, Alg11, Alg9, Alkbh4, Ambra1, Amdhd2, Amz2, Anapc1, Anapc10, Anapc2, Angptl8, Ank3, Ankrd12, Anln, Anp32e, Anpep, Ap1b1, Ap1g1, Ap1m1, Ap2b1, Ap2m1, Appl2, Aptx, Aqp9, Arel1,
Arf4, Arf6, Arhgap11a, Arhgap15, Arhgap25, Arhgap32, Arhgap33, Arhgap45, Arhgdib, Arhgef10l, Arid1a, Arid2, Arih2, Arl2, Arl6ip1, Armc6, Armc8, Arpc4, Arsk, Art4, Asb1, Asb15, Ash1l, Ash2l, Asphd1,
Asrgl1, Astl, Asxl2, Atad5, Atf1, Atf5, Atf7ip, Atg101, Atg2a, Atg9b, Atp2b4, Atp5f1b, Atp5mc2, Atp5po, Atp6v0b, Atp6v0d1, Atp7b, Atp8b3, Atrip, Atxn1l, Atxn2l, Atxn7l1, Aup1, Aurka, Azi2,
B4galnt1, B4galt7, B9d2, Bak1, Banp, Bap1, Bbip1, Bbof1, Bbs9, Bcap31, Bcl2, Bcl2l12, Bcr, Bdp1, Becn1, Bicd2, Birc2, Blmh, Bloc1s5, Blzf1, Bmp2k, Borcs8, Bpnt2, Brd8, Brdt,
Brf2, Brme1, Btbd9, Bud31, Bysl, C130050O18Rik, C2cd3, C2cd5, C8g, Ca1, Caap1, Cachd1, Cacna1c, Cage1, Calm1, Calm2, Calm3, Calr, Camkk2, Cand1, Caprin1, Capzb, Cask, Cass4, Cbll1,
Cbx5, Cc2d1a, Ccar2, Ccdc117, Ccdc14, Ccdc15, Ccdc158, Ccdc163, Ccdc18, Ccdc186, Ccdc57, Ccdc59, Ccdc61, Ccdc63, Ccdc88a, Ccdc97, Ccl27a, Ccl6, Ccl9, Ccnd2, Ccnk, Ccp110, Cct8, Ccz1, Cd248,
Cd300c, Cd300lb, Cd4, Cd5, Cd69, Cd81, Cdadc1, Cdan1, Cdc123, Cdc20, Cdc26, Cdc37l1, Cdca2, Cdca3, Cdca5, Cdca8, Cdk1, Cdk11b, Cdk5, Cdkn1a, Cdkn1b, Cdkn2aip, Cdkn2b, Cdkn2d, Cebpa,
Cebpz, Cenpc1, Cenpl, Cenpo, Cenpp, Cenpu, Cenpv, Cep104, Cep135, Cep170, Cep20, Cep57l1, Cep70, Cep76, Cep78, Cep83, Cep85, Cep97, Cercam, Cerkl, Cfap298, Cggbp1, Chd2, Chd6, Chmp1b2,
Chmp2a, Chmp4b, Chrm3, Chtf8, Ciao2a, Ciapin1, Ciart, Ckap2l, Ckap5, Cks2, Clcn3, Clcn6, Cldn15, Clec12a, Clip1, Clk3, Clptm1l, Cltc, Cluh, Cmtr1, Cnep1r1, Cnot1, Cnot6, Cnot6l, Cnot7,
Cnppd1, Cntd1, Cntrob, Coa3, Coa5, Coa6, Cog1, Col1a1, Cope, Cops7b, Coq10a, Coq9, Cox18, Cox19, Cox20, Cox7c, Cpa3, Cpox, Cpq, Cpsf1, Cpsf4, Crat, Creb1, Crtc3, Csf1r,
Csf3r, Csnk1g2, Cspp1, Cstf1, Ctnna3, Ctse, Ctsg, Cttnbp2, Ctu2, Cuta, Cwc15, Cwc25, Cx3cr1, Cyb561d2, Cyb5d2, Cyp4v3, Cyren, Cyth1, Cyth4, Cytip, D16Ertd472e, Dap3, Dapp1, Dars2, Dazap1,
Dazap2, Dcakd, Dcbld2, Dclk2, Dcph1, Dctn4, Dctn5, Dctn6, Ddb1, Ddc, Ddit3, Ddost, Ddx31, Ddx39a, Ddx3x, Ddx47, Ddx49, Depdc1b, Derpc, Dffb, Dgat1, Dgkg, Dgkz, Dguok, Dhrs3,
Dhrs7b, Dhtkd1, Dhx8, Diablo, Dis3l2, Dlgap4, Dlgap5, Dmtf1, Dmwd, Dnaaf10, Dnaaf19, Dnaja3, Dnajb1, Dnajb9, Dnajc10, Dnajc11, Dnajc27, Dock10, Dock8, Dolk, Dph1, Dph3, Dph7, Dpp9, Dpy19l1,
Dpy19l4, Drg2, Dtwd1, Dtx4, Dtymk, Dus1l, Dusp23, Dusp3, Dusp6, Dut, Dux, Dxo, Dynlt2b, Eaf1, Eapp, Echs1, Eda, Edc4, Efcab9, Eftud2, Egln2, Eif2ak2, Eif2b1, Eif2b3, Eif2b4,
Eif4a3, Eif4e, Elane, Elf2, Elmo1, Emc10, Emc3, Emc9, Enkd1, Entpd5, Entrep3, Ep400, Epn1, Epo, Eprs1, Epx, Ercc2, Ercc6, Erf, Eri2, Eri3, Erlin1, Erlin2, Ermap, Ermp1,
Esyt2, Etf1, Etfa, Evi2b, Exoc2, Exoc8, Ezh2, Fam107b, Fam110a, Fam117a, Fam120b, Fam169a, Fam216a, Fam227b, Fam53c, Fancd2, Farsa, Fastkd5, Fbxl12, Fbxo24, Fbxo28, Fbxo30, Fbxo34, Fbxw5, Fcgr2b,
Fcho1, Fdxr, Fgf4, Fhip2a, Fkbp7, Fmc1, Fnip1, Fos, Foxp1, Frat2, Frrs1, Fth1, Ftsj1, Fut7, G6pc3, Gal3st2, Gale, Galnt11, Garin5a, Gata1, Gatc, Gba1, Gbf1, Gclm, Gcnt1,
Gdf9, Get1, Gfpt1, Gga1, Ggnbp1, Gin1, Gins1, Glb1l, Glcci1, Glce, Gle1, Glipr1, Glrp1, Gm10715, Gm10750, Gm1110, Gm20390, Gm20517, Gm20661, Gm20715, Gm21985, Gm21992, Gm26920, Gm26965, Gm2a,
Gm42688, Gm42791, Gm42878, Gm5447, Gmds, Gmfb, Gmfg, Gna11, Gna12, Gna15, Gnai3, Gnaq, Gnat2, Gnb2, Gne, Golga1, Golga2, Golga7, Golga7b, Golt1b, Gorasp2, Gpalpp1, Gpam, Gpbp1l1, Gpn3,
Gpr174, Grk4, Gse1, Gspt1, Gstm1, Gstm2, Gtf2f1, Gtf2h1, Gtf2h3, Gtf3c6, Gtse1, Gucd1, Guf1, Gys1, Gzf1, H2ax, H2az1, H3-3a, H4c1, Haus3, Haus5, Hcfc1r1, Hdac7, Hdc, Hdgf,
Heatr5a, Heg1, Helq, Hes2, Hes6, Hexim1, Hhex, Hif3a, Hjurp, Hk1, Hmgb2, Hmgxb3, Hnrnpa0, Hnrnpa1, Hnrnpa2b1, Hnrnph1, Hnrnph3, Hnrnpll, Hnrnpu, Hnrnpul2, Hormad2, Hoxa7, Hps4, Hps5, Hsp90aa1,
Hspa4l, Hspa5, Hspb9, Htra2, Hyls1, Iba57, Icam2, Id1, Iffo1, Ifitm7, Ifnar2, Ifrd1, Ifrd2, Ift20, Ift80, Igbp1, Igfbp5, Igkv10-95, Il1rl1, Il3ra, Il4i1, Ilf3, Inmt, Ino80, Ino80b,
Inpp5a, Ints7, Iqsec1, Irf3, Irs2, Isca1, Isg20, Itga4, Itgb5, Itprip, Jmjd1c, Josd1, Kat14, Kat7, Katna1, Katnal1, Kbtbd6, Kcne3, Kcnq1, Kcnq3, Kctd7, Kctd9, Kdm2b, Kdm4d, Kdm5c,
Kdm8, Kel, Khdc4, Khk, Kif20a, Kif2a, Kif2c, Kit, Klhdc4, Klhl15, Klhl23, Kmt2a, Knstrn, Ksr1, L3mbtl2, Lamp1, Large2, Larp7, Lat2, Lcp1, Leng8, Lhfpl2, Lig3, Lin52, Lipn,
Lmbr1l, Lmna, Lmo2, Lnpep, Lpin2, Lrch4, Lrmda, Lrp4, Lrrc40, Lrrc66, Lrwd1, Lsm5, Luc7l, Luc7l2, Lyar, Magohb, Maml1, Man1b1, Manbal, Map1lc3b, Map2k1, Map2k5, Map2k7, Mapk14, Mapk3,
Mapkapk5, Marchf3, Mark2, Mat2b, Mblac1, Mbnl1, Mbtd1, Mbtps2, Mcpt8, Mcrs1, Mcub, Mdh1, Med20, Med24, Med26, Med7, Mefv, Meig1, Meiob, Mettl25, Mettl6, Mfn2, Mfsd11, Mgst1, Milr1,
Mipep, Mis18bp1, Mitd1, Mkks, Mlec, Mlkl, Mllt3, Mlst8, Mlx, Mmachc, Mnt, Morf4l1, Morn1, Mphosph9, Mpi, Mplkip, Mpo, Mpzl2, Mrpl18, Mrpl2, Mrpl20, Mrpl24, Mrpl30, Mrpl39, Mrpl4,
Mrpl52, Mrpl58, Mrps15, Mrps17, Mrps18c, Mrps23, Mrrf, Mrtfa, Msl2, Msl3, Mst1r, Mta2, Mtarc1, Mthfr, Mtln, Mul1, Mutyh, Mxi1, Myc, Myct1, Myl6b, Mylk3, Mzt1, Naa15, Naa25,
Nab2, Nat10, Nav2, Naxe, Nck2, Ncln, Ndst2, Ndst3, Ndufa10, Ndufa5, Ndufa9, Ndufaf3, Ndufaf7, Ndufb5, Ndufs2, Ndufs5, Ndufs7, Ndufv1, Neil1, Nek2, Nelfa, Nemp1, Neurl3, Nfe2l2, Nfia,
Nfx1, Ngly1, Nicn1, Nkapl, Nlrp3, Nmbr, Nme1, Nme7, Nmnat3, Nmt1, Noazfp, Nol3, Nol8, Nop14, Npdc1, Nphp1, Nploc4, Nprl2, Nr2c2, Nras, Nrip1, Nrros, Nsd3, Nsfl1c, Nsmce4a,
Nsun2, Ntng2, Nucb1, Nudt13, Nudt19, Nuf2, Nufip1, Numb, Nup133, Nup153, Nup188, Nup214, Nup50, Nwd1, Nxt1, Nxt2, Ocel1, Odad1, Odf2l, Olr1, Opa3, Osbpl9, Oxnad1, Oxsm, P2rx3,
P2rx4, Pabir2, Pabpc1, Pafah2, Paip2, Palb2, Pate2, Pbdc1, Pbld1, Pbld2, Pbsn, Pbx4, Pcgf5, Pcp4l1, Pdap1, Pdcd4, Pdcd5, Pde3b, Pdss1, Pecam1, Pef1, Pet117, Pex1, Pex10, Pex12,
Pex13, Pex16, Pfkp, Pgk1, Pheta1, Phf12, Phf5a, Phf6, Phf7, Phrf1, Pias1, Piezo1, Piga, Pigc, Pigk, Pigq, Pigu, Pigv, Pik3ca, Pip4k2a, Pkd1l2, Pkd1l3, Pkig, Pklr, Pkn3,
Pknox1, Pla2g12a, Pla2g4a, Plec, Plekhg2, Plg, Plod3, Pmm2, Pnkd, Pno1, Poc1a, Poc5, Polg, Polh, Poln, Polr1h, Polr1has, Polr2a, Pomgnt1, Pomt1, Pop4, Popdc2, Pou6f1, Ppan, Ppia,
Ppm1a, Ppm1g, Ppp1cc, Ppp1r35, Ppp2r5c, Ppp4r3a, Ppp4r3b, Ppp6r3, Pradc1, Prcc, Prdm10, Prdm15, Prdm4, Prdx5, Prkab1, Prkci, Prpf19, Prpf4, Prps1l1, Prr14, Prrc2a, Prss36, Prss57, Prtn3, Psip1,
Psma1, Psma6, Psmb2, Psmb3, Psmc3, Psmd3, Psmd5, Psmd8, Psmg2, Ptbp1, Ptcd1, Ptges3, Ptgr1, Ptgs1, Ptgs2, Ptk2b, Ptp4a1, Ptpa, Ptpn7, Ptprc, Ptrhd1, Pum3, Pus10, Pxn, Pxylp1,
Pyroxd2, Qsox1, R3hcc1l, Rab11b, Rab27a, Rab7b, Rabgef1, Rad17, Rad52, Rad54l, Raf1, Rag2, Ralbp1, Ranbp10, Ranbp2, Rapgef1, Rara, Rarb, Rarg, Rasgrp2, Rassf1, Raver1, Rb1cc1, Rbfox2, Rbm14,
Rbm33, Rbm39, Rbm48, Rbm5, Rbmx, Rbp2, Rbsn, Rcor1, Rcsd1, Rdh11, Rem2, Rer1, Retreg1, Retreg2, Rexo5, Rffl, Rfx2, Rfx5, Rfxank, Rgl2, Rhobtb1, Rin3, Ripor1, Rlf, Rmdn3,
Rmnd1, Rnf139, Rnf166, Rnf169, Rnf187, Rnf19a, Rnf20, Rnf44, Rnf7, Rnpep, Ro60, Ropn1l, Rpa3, Rpl13, Rpl18, Rpl21, Rpl22, Rpl27, Rpl29, Rpl8, Rps15, Rps18, Rps3, Rps6ka1, Rps6kb2,
Rps9, Rptor, Rrm1, Rrp1, Rrp1b, Rsrc1, Rsrc2, Rsrp1, Runx2, Rusf1, S100a8, S100pbp, Sae1, Samd13, Sar1b, Scamp4, Scp2, Sdad1, Sdccag8, Sde2, Sdhaf4, Sec24a, Sema3c, Sema6b, Senp2,
Sephs2, Septin9, Serinc3, Sertad1, Sesn1, Setd3, Setd5, Setx, Sez6l2, Sf3a3, Sf3b1, Sgms1, Sgo2, Sh3gl1, Shoc2, Siah1a, Siral2, Six4, Skic3, Slc12a6, Slc14a1, Slc15a3, Slc23a2, Slc25a21, Slc25a28,
Slc25a3, Slc25a39, Slc26a1, Slc28a2, Slc28a2b, Slc35e1, Slc36a2, Slc38a9, Slc39a11, Slc39a3, Slc40a1, Slc41a3, Slc43a2, Slc4a2, Slc66a3, Slc7a11, Slco3a1, Slpi, Slx4ip, Smad3, Smarcal1, Smarcc1, Smarcc2, Smc4, Smg6,
Smim10l1, Smim11, Smim24, Smpd4, Sms, Snai2, Snai3, Snd1, Snrnp35, Snrpa1, Snrpb2, Snrpc, Snrpd3, Snx1, Snx17, Snx18, Snx27, Snx3, Snx32, Sod2, Sowahc, Spag5, Spag6, Spag9, Spata13,
Spcs1, Spg7, Sphk2, Spire2, Spmip2, Spns2, Spns3, Spop, Sppl3, Sprtn, Spty2d1, Srd5a1, Srfbp1, Srrd, Srsf11, Srsf2, Ssbp1, Ssh2, Ssna1, Ssx2ip, St6galnac1, St7, St7l, Stab1, Stam,
Stat3, Steap3, Stk10, Stk16, Stk40, Stmn1, Stn1, Strbp, Styk1, Sub1, Sugct, Sugp2, Sumf2, Supt20, Supv3l1, Susd3, Swi5, Syde2, Syngr4, Sypl1, Tacc1, Taco1, Tada3, Taf1a, Taf1c,
Taf3, Taf5l, Taf6l, Taf9, Tagln2, Taok3, Tardbp, Tasp1, Tax1bp1, Tbc1d17, Tbc1d22b, Tbc1d25, Tbc1d31, Tbl1xr1, Tbl2, Tbl3, Tbp, Tcaim, Tcam1, Tcea1, Tcf3, Tcf4, Tchp, Tcirg1, Tcp1,
Tent5d, Tesmin, Tespa1, Tex2, Tfb1m, Tfec, Tfip11, Tfr2, Tfrc, Tgfbr3, Tgfbrap1, Tgif1, Thbs4, Thoc6, Thoc7, Thrap3, Thumpd3, Tial1, Tinf2, Tiprl, Tlcd1, Tle6, Tlnrd1, Tm9sf3, Tmbim4,
Tmed2, Tmed5, Tmem107, Tmem109, Tmem115, Tmem126a, Tmem143, Tmem167b, Tmem179b, Tmem185a, Tmem186, Tmem222, Tmem229b, Tmem230, Tmem242, Tmem260, Tmem33, Tmigd3, Tmt1a, Tmx4, Tnfaip1, Tnfaip2, Tnfaip6, Tnfrsf10b, Tnfrsf14,
Tnip3, Tnnt2, Tnpo3, Tob1, Toe1, Trap1, Trappc1, Trappc14, Trbv1, Trem1, Trem3, Treml4, Triap1, Trim16, Trim56, Trim59, Triobp, Trmt112, Trmt13, Trmt44, Trp53, Trp53rkb, Trpm2, Trpm8, Trub1,
Tsc22d4, Tsnaxip1, Tspo2, Tspyl1, Tspyl3, Tssc4, Ttbk2, Ttc39d, Ttc7, Ttc9c, Tti2, Ttll13, Tubgcp6, Tut1, Txlng, Txndc11, Txndc17, Txnip, U2af2, U2surp, Uba7, Ubap2, Ubash3b, Ubb, Ube2j2,
Ube2t, Ube4a, Ubl4a, Ubl5, Ubn2, Ubox5, Ubr4, Ubxn11, Ubxn4, Uchl1, Uchl5, Uhrf2, Ulk2, Unc50, Unk, Upf1, Upp1, Uqcc1, Uqcc4, Uqcrq, Urb2, Urm1, Usp11, Usp32, Usp36,
Usp48, Usp5, Usp6nl, Utp15, Utp18, Utp3, Utp4, Uxt, Vamp4, Vapa, Vcpip1, Vdac2, Vezt, Vgll4, Vim, Vmn1r4, Vps13d, Vps28, Vps52, Vps72, Vta1, Wapl, Wars1, Wbp2, Wbp4,
Wdfy2, Wdpcp, Wdr25, Wdr36, Wdr37, Wdr45b, Wdr62, Wdr7, Wdr74, Whr1, Wipf2, Wiz, Wrap53, Wwox, Xpo5, Xpo6, Xrn2, Yars1, Yif1b, Yipf2, Ywhah, Ywhaz, Yy1, Yy2, Zbed3,
Zbed4, Zbtb20, Zbtb44, Zbtb49, Zbtb5, Zbtb9, Zc3h13, Zc3h7a, Zcchc8, Zdhhc18, Zdhhc4, Zfp1, Zfp207, Zfp263, Zfp35, Zfp367, Zfp382, Zfp54, Zfp560, Zfp566, Zfp598, Zfp617, Zfp646, Zfp652, Zfp668,
Zfp672, Zfp740, Zfp87, Zfp882, Zfp91, Zfp956, Zfpl1, Zfyve1, Zgrf1, Zmat1, Zmiz2, Zmym6, Znhit1, Znhit3, Znrd2, Znrf1, Znrf2, Zscan22, Zswim3, Zzef1

Transcription factor: Myb (Myb proto-oncogene, transcription factor)
